# Henoch-Schoenlein Purpura

Organism: Homo sapiens
Source: Enrichr library DisGeNET
Set type: genes associated with a disease
Resource: https://www.disgenet.org

Genes (96):
AAA1, AAAS, ACE, AFG3L2, AP5Z1, APP, ARHGEF5, ATL1, BCL6, BICD2, BSCL2, C3, CCL2, CCL5, CD28, CFTR, COL4A5, CPT1C, CSK, CXCL10, CXCL5, CXCL8, CXCR5, CYP2U1, CYP7B1,
DDHD1, DDHD2, DNAH8, ERLIN2, FA2H, FARS2, FCGRT, GATA3, GBA2, HAVCR1, HLA-B, HLA-DRB1, HSP90B2P, HSPA4, HSPD1, ICAM1, ICOS, IGHA1, IL10, IL17A, IL17C, IL1RN, IL21, IL22, KIF13B,
KIF1A, KIF1B, KIF1C, KIF5A, KIF5B, KIF5C, L1CAM, LINC01194, MAD2L1BP, MEFV, MIF, MMP26, MMP3, NIPA1, NOS2, NOS3, PDGFB, PDXP, PF4, PLAU, PLP1, PNPLA6, POU2F3, PRDX5, PTHLH,
PTPN22, REEP1, REEP2, SEC24D, SFXN1, SLC1A2, SLC33A1, SOSTDC1, SPART, SPAST, SPG11, SPG27, SPG36, SPG7, TECPR2, TIMELESS, TIMP4, TLR4, VEGFA, WASHC5, ZFYVE26
